Organism: Aspergillus nidulans FGSC A4
Source: Gene Ontology annotations
Aspect: molecular function
Evidence codes: IBA biological aspect of ancestor; IEA electronic annotation

Genes annotated directly (5):
- hymA (Mo25 family protein hymA): enables, IBA
- ANIA_01779: enables, IBA; IEA
- snf4: enables, IEA
- ANIA_01335 (WD40 repeat domain-containing protein): enables, IEA
- rhbA (putative GTPase rhbA): enables, IBA

Further genes annotated to more specific terms (3):
ANIA_04981, ANIA_09424, ANIA_10640

GO term: protein serine/threonine kinase activator activity
Binds to and increases the activity of a protein serine/threonine kinase.
Identifier: GO:0043539
Synonyms: protein ser/thr kinase activator activity
Parent terms: is a protein kinase activator activity
Child terms with annotated genes: cyclin-dependent protein serine/threonine kinase activator activity (3)
